PMC3095999__F2
Homo sapiens, Harmonizome dataset PFOCR Pathway Figure Associations 2024

Literature-based connections among genes in altered modules of head and neck squamous cell carcinoma (HNSCC) (Pathway Figure Optical Character Recognition, )

Study: PMC3095999
Link: https://pfocr.wikipathways.org/figures/PMC3095999__F2.html
Set type: pathway
Association: protein-pathway associations extracted from figures in published literature
Measurement: association by literature curation

Genes (10):
AREG, CCL20, EGFR, IL1B, INHBA, MMP9, MYC, POSTN, SERPINA3, SPHK1
